# neutral L-amino acid transmembrane transporter activity

Organism: Drosophila melanogaster
Source: Gene Ontology annotations
Aspect: molecular function
Evidence codes: IBA biological aspect of ancestor; IDA direct assay

Enables the transfer of neutral L-amino acids from one side of a membrane to the other. Neutral amino acids have side chains with no charge at pH 7.3.

Genes annotated directly (4):
- CD98hc (CD98 heavy chain): enables, IDA PMID:19335336
- Eaat1 (Excitatory amino acid transporter 1): enables, IBA
- Eaat2 (Excitatory amino acid transporter 2): enables, IBA
- NAAT1 (Nutrient Amino Acid Transporter 1): enables, IDA PMID:18718864

Further genes annotated to more specific terms (12):
CG13795 GlyT CG31904 Balat CG13793 aralar1 CG13794 CG33296 blot Ntl CG13796 VGAT

Identifier: GO:0015175
Synonyms: neutral amino acid transmembrane transporter activity
Parent terms: is a amino acid transmembrane transporter activity
Child terms with annotated genes: 3-sulfino-L-alanine: proton, glutamate antiporter activity (1); beta-alanine transmembrane transporter activity (1); neutral L-amino acid:sodium symporter activity (8); glycine transmembrane transporter activity (10); L-proline transmembrane transporter activity (1)
